GO term: telencephalon cell migration
Species: Mus musculus
Database: Gene Ontology annotations
Description: The orderly movement of a cell from one site to another at least one of which is located in the telencephalon.
Identifier: GO:0022029
Parent terms: is a forebrain cell migration; part of telencephalon development
Child terms with annotated genes: cerebral cortex cell migration (58); substrate-independent telencephalic tangential migration (10); tangential migration from the subventricular zone to the olfactory bulb (9); telencephalon glial cell migration (31)
Aspect: biological process
Evidence codes: IEA electronic annotation; IGI genetic interaction; IMP mutant phenotype; ISO sequence orthology

Genes annotated directly (8):
- Cxcl12 (C-X-C motif chemokine ligand 12): involved in, ISO
- Cxcr4 (C-X-C motif chemokine receptor 4): involved in, ISO
- Foxb1 (forkhead box B1): involved in, IMP PMID:19046377
- Nkx2-1 (NK2 homeobox 1): acts upstream of or within, IMP (occurs in corpus striatum; results in movement of interneuron) PMID:18786357; IMP (occurs in telencephalon) PMID:20181579
- Slc32a1 (solute carrier family 32 (GABA vesicular transporter), member 1): acts upstream of or within, IMP (part of telencephalon development) PMID:29086765
- Slit1 (slit guidance ligand 1): acts upstream of or within, IGI with Slit2 PMID:14960623
- Slit2 (slit guidance ligand 2): acts upstream of or within, IGI with Slit1 PMID:14960623 | involved in, IEA
- Tnr (tenascin R): acts upstream of or within, IMP (occurs in main olfactory bulb; results in movement of neuroblast (sensu Vertebrata)) PMID:15034584

Further genes annotated to more specific terms (66):
Adat2, Adat3, Adgrg1, Arl13b, Arx, Bmerb1, Ccdc141, Cdk5, Cdk5r1, Cdk5r2, Cntn2, Col3a1, Ctnnb1, Cul5, Cx3cr1, Dab1, Dab2ip, Dcx, Disc1, Dixdc1, Drd1, Drd2, Efhc1, Egfr, Fbxo45,
Fezf2, Fgf13, Fgfr1, Foxg1, Gli3, Htr6, Lamb1, Lhx6, Lrp6, Lrp8, Lrrk2, Mboat7, Mdga1, Ndel1, Nr2e1, Nrg1, Nrg3, Ogdh, P2ry12, Pafah1b1, Pex13, Pex5, Pofut3, Pou3f2, Pou3f3,
Psen1, Rac1, Reln, Rhoa, Rnf7, Robo1, Rtn4, Socs7, Srf, Srgap2, Sun1, Sun2, Syne2, Ulk4, Wdr47, Zmiz1
